Phenotype: double outlet right ventricle
Species: Mus musculus
Database: Mouse Genome Informatics, Mammalian Phenotype annotations of single-gene genotypes
Description: both the aorta and the pulmonary trunk originate, either in whole or in part, from the right ventricle; often found in conjunction with a ventricular septal defect
Identifier: MP:0000284
Synonyms: dextraposed ascending aorta; DORV; double outlet heart right ventricle; double-outflow right ventricle
Parent terms: is a abnormal heart and great artery attachment
Child terms with annotated genes: double outlet right ventricle, ventricular defect committed to aorta (13); double outlet right ventricle with atrioventricular septal defect (36); double outlet right ventricle, Taussig bing type (14); double outlet right ventricle, noncommitted ventricular septal defect (1)

Genes whose perturbation gives this phenotype (198):
- Aip: Aip<tm1Bra>/Aip<tm1Bra> PMID:17916558
- Fgf15: Fgf15<tm1Sms>/Fgf15<tm1Sms> PMID:15789410
- Nprl3: Nprl3<tm1.1Drhi>/Nprl3<tm1.1Drhi> PMID:22538705
- b2b251Clo: b2b251Clo/b2b251Clo
- Rxra (retinoid X receptor alpha): Rxra<tm1Rev>/Rxra<tm1Rev> PMID:8823298; Rxra<tm1Rev>/Rxra<+> PMID:8823298
- b2b2110.1Clo: b2b2110.1Clo/b2b2110.1Clo
- b2b1827Clo: b2b1827Clo/b2b1827Clo
- b2b2588Clo: b2b2588Clo/b2b2588Clo
- b2b1801.2Clo: b2b1801.2Clo/b2b1801.2Clo
- b2b508Clo: b2b508Clo/b2b508Clo
- b2b383Clo: b2b383Clo/b2b383Clo
- b2b635Clo: b2b635Clo/b2b635Clo PMID:28530678
- Foxp1: Foxp1<tm1Eem>/Foxp1<tm1Eem> PMID:15342473
- Plxnd1: Plxnd1<b2b553Clo>/Plxnd1<b2b553Clo>; Plxnd1<b2b1863Clo>/Plxnd1<b2b1863Clo>
- Morc2a: Morc2a<em1(IMPC)Wtsi>/Morc2a<em1(IMPC)Wtsi>
- b2b1835Clo: b2b1835Clo/b2b1835Clo
- Pcsk5: Pcsk5<vcc>/Pcsk5<vcc> PMID:18519639; Pcsk5<tm2.1Prat>/Pcsk5<vcc> PMID:18519639; Pcsk5<b2b585Clo>/Pcsk5<b2b585Clo>
- Sufu: Sufu<b2b273Clo>/Sufu<b2b273Clo>
- Jmjd6: Jmjd6<tm1Gbf>/Jmjd6<tm1Gbf> PMID:15615595
- Sox11: Sox11<tm1.2Vlf>/Sox11<tm1.2Vlf> PMID:20596238
- Hhex: Hhex<tm1Cwb>/Hhex<tm1Cwb> PMID:15459110
- Dnah11: Dnah11<b2b1279Clo>/Dnah11<b2b1279Clo>; Dnah11<b2b1775Clo>/Dnah11<b2b1775Clo>; Dnah11<b2b2349Clo>/Dnah11<b2b2349Clo>
- Gbx2: Gbx2<tm1.1Mrt>/Gbx2<tm1.1Mrt> PMID:15996652
- b2b2463Clo: b2b2463Clo/b2b2463Clo
- Zfpm2: Zfpm2<lil>/Zfpm2<lil> PMID:16103912
- b2b2696Clo: b2b2696Clo/b2b2696Clo
- Cfc1: Cfc1<tm1Cbm>/Cfc1<tm1Cbm> PMID:10574770; Cfc1<tm1Mms>/Cfc1<tm1Mms> PMID:10521397
- Dvl3: Dvl3<tm1Awb>/Dvl3<tm1Awb> PMID:19008950
- b2b227Clo: b2b227Clo/b2b227Clo
- Nek8: Nek8<tm1Bei>/Nek8<tm1Bei> PMID:23274954
- Smg9: Smg9<tm1b(EUCOMM)Wtsi>/Smg9<tm1b(EUCOMM)Wtsi>
- b2b2350Clo: b2b2350Clo/b2b2350Clo
- Wdfy3: Wdfy3<Tn(pb-Act-RFP)1.1Zhu>/Wdfy3<Tn(pb-Act-RFP)1.1Zhu> PMID:30428088
- b2b1163Clo: b2b1163Clo/b2b1163Clo
- Rpl5: Rpl5<Skax23-Jus>/Rpl5<+> PMID:34464976
- Psph: Psph<tm1a(EUCOMM)Hmgu>/Psph<tm1a(EUCOMM)Hmgu>
- b2b1929Clo: b2b1929Clo/b2b1929Clo
- b2b940Clo: b2b940Clo/b2b940Clo
- Shroom3: Shroom3<Gt(ROSA53)Sor>/Shroom3<Gt(ROSA53)Sor> PMID:32511952
- Ednra: Ednra<tm1Ywa>/Ednra<tm1Ywa> PMID:9449664; Ednra<tm1Ywa>/Ednra<tm1Ywa> PMID:9649553
- b2b1854Clo: b2b1854Clo/b2b1854Clo
- Sh3pxd2a: Sh3pxd2a<tm1b(EUCOMM)Wtsi>/Sh3pxd2a<tm1b(EUCOMM)Wtsi>
- Jarid2: Jarid2<Gt(ROSA)1Gel>/Jarid2<Gt(ROSA)1Gel> PMID:10807864
- Wnt5a: Wnt5a<b2b3077.1Clo>/Wnt5a<b2b3077.1Clo>
- b2b2012Clo: b2b2012Clo/b2b2012Clo
- b2b1519Clo: b2b1519Clo/b2b1519Clo
- Tpbpa: b2b1247Clo/b2b1247Clo
- Nkx2-5: Nkx2-5<tm1.1Hkas>/Nkx2-5<+> PMID:25028484
- b2b2059Clo: b2b2059Clo/b2b2059Clo
- Gpc3: Gpc3<tm1Snd>/Y PMID:19733558
- Tbx1: Tbx1<tm1Dsr>/Tbx1<tm1Dsr> PMID:15469978; Tbx1<tm1.1Dsr>/Tbx1<tm1.1Dsr> PMID:15469978
- b2b977Clo: b2b977Clo/b2b977Clo
- Tgfb2: Tgfb2<tm1Doe>/Tgfb2<tm1Doe> PMID:11390347
- Myh10: Myh10<tm3.1Rsad>/Myh10<tm3.1Rsad> PMID:24825879; Myh10<tm2Rsad>/Myh10<tm2Rsad> PMID:24825879; Myh10<tm6(Myh9/GFP)Rsad>/Myh10<tm6(Myh9/GFP)Rsad> PMID:17519229; 2 more
- Wdr11: Wdr11<Gt(Ayu21-KBW205)Imeg>/Wdr11<Gt(Ayu21-KBW205)Imeg> PMID:29263200
- b2b1297Clo: b2b1297Clo/b2b1297Clo
- Arid2: Arid2<tm1a(EUCOMM)Wtsi>/Arid2<tm1a(EUCOMM)Wtsi> PMID:25299188
- b2b1723Clo: b2b1723Clo/b2b1723Clo
- Pskh1: Pskh1<b2b1230Clo>/Pskh1<b2b1230Clo>
- Mirc1: Mirc1<tm1.2Tyj>/Mirc1<tm1.2Tyj> PMID:21145505
- Slit2: Slit2<b2b1200.1Clo>/Slit2<b2b1200.1Clo>
- b2b576Clo: b2b576Clo/b2b576Clo
- Edn1: Edn1<tm1Utj>/Edn1<tm1Utj> PMID:7615798
- Megf8: Megf8<b2b1702.2Clo>/Megf8<b2b1702.2Clo>; b2b1702Clo/b2b1702Clo
- Tmem67: Tmem67<b2b1163.1Clo>/Tmem67<b2b1163.1Clo>
- Crkl: Crkl<tm1Imo>/Crkl<tm1Imo> PMID:11242111
- Vangl2: Vangl2<Lp>/Vangl2<Lp> PMID:11440971
- b2b2739Clo: b2b2739Clo/b2b2739Clo
- Pax9: Pax9<tm1Rbal>/Pax9<tm1Rbal> PMID:34615475
- Adamts3: Adamts3<tm1b(KOMP)Wtsi>/Adamts3<tm1b(KOMP)Wtsi>
- Rpgrip1l: Rpgrip1l<tm1a(EUCOMM)Wtsi>/Rpgrip1l<tm1a(EUCOMM)Wtsi>
- Mmp21: Mmp21<b2b2458Clo>/Mmp21<b2b2458Clo>
- b2b3077Clo: b2b3077Clo/b2b3077Clo
- Zbtb14: Zbtb14<b2b1982Clo>/Zbtb14<b2b1982Clo>
- b2b1879Clo: b2b1879Clo/b2b1879Clo
- Invs: Invs<inv>/Invs<inv> PMID:9664638
- Cep290: Cep290<b2b1454Clo>/Cep290<b2b1454Clo>
- Daw1: Daw1<b2b1584Clo>/Daw1<b2b1584Clo>
- Evl: Evl<b2b2600Clo>/Evl<b2b2600Clo>
- Smarca4: Smarca4<b2b508.1Clo>/Smarca4<b2b508.1Clo>; Smarca4<b2b692Clo>/Smarca4<b2b692Clo>
- Rbpms: Rbpms<em1Eno>/Rbpms<em1Eno> PMID:35472321
- b2b2696.1Clo: b2b2696.1Clo/b2b2696.1Clo
- Cc2d2a: Cc2d2a<b2b1035Clo>/Cc2d2a<b2b1035Clo>
- Gata4: Gata4<tm1Sho>/Gata4<tm1Sho> PMID:11297508; Gata4<tm1Wtp>/Gata4<tm1Wtp> PMID:15464586
- Ece1: Ece1<tm1Reh>/Ece1<tm1Reh> PMID:9449665; Ece1<tm1Reh>/Ece1<tm1Reh> PMID:9649553; Ece1<tm1Reh>/Ece1<tm1Reh> PMID:10811845
- Foxj1: Foxj1<tm1.1(cre/ERT2/GFP)Htg>/Foxj1<tm1.1(cre/ERT2/GFP)Htg> PMID:37158461
- b2b1963Clo: b2b1963Clo/b2b1963Clo
- Mecom (MDS1 and EVI1 complex locus): Mecom<tm2.2Aspe>/Mecom<tm2.2Aspe> PMID:24586749
- Mapk7: Mapk7<b2b2346Clo>/Mapk7<b2b2346Clo>
- Flna (filamin, alpha): Flna<Dilp2>/Y PMID:16825286; Flna<Dilp2>/Flna<+> PMID:16825286
- Actn4: Actn4<tm1a(EUCOMM)Wtsi>/Actn4<tm1a(EUCOMM)Wtsi>
- Bicc1: Bicc1<b2b222Clo>/Bicc1<b2b222Clo>
- H13 (histocompatibility 13): H13<tm1b(KOMP)Wtsi>/H13<tm1b(KOMP)Wtsi>
- Qrich1: Qrich1<b2b2404Clo>/Qrich1<b2b2404Clo>
- b2b1430Clo: b2b1430Clo/b2b1430Clo
- Cimap3: Cimap3<tm1.1Heli>/Cimap3<+> PMID:20643351
- Npat: Npat<tm1b(EUCOMM)Wtsi>/Npat<tm1b(EUCOMM)Wtsi>
- Tll1: Tll1<tm1Dgr>/Tll1<tm1Dgr> PMID:10331975; Tll1<b2b2476Clo>/Tll1<b2b2476Clo>
- b2b2101Clo: b2b2101Clo/b2b2101Clo
- b2b2289Clo: b2b2289Clo/b2b2289Clo
- Adamts6: Adamts6<b2b1879.1Clo>/Adamts6<b2b1879.1Clo>; Adamts6<b2b2029Clo>/Adamts6<b2b2029Clo>; Adamts6<b2b2228Clo>/Adamts6<b2b2228Clo>; 5 more
- Smad6: Smad6<b2b390Clo>/Smad6<b2b390Clo>
- Ssr1: Ssr1<Gt(ble-lacZl)16Brr>/Ssr1<Gt(ble-lacZl)16Brr> PMID:17015483
- Cplane1: Cplane1<b2b012Clo>/Cplane1<b2b012Clo> PMID:25877302
- b2b1511.1Clo: b2b1511.1Clo/b2b1511.1Clo
- Pigv (phosphatidylinositol glycan anchor biosynthesis, class V): Pigv<b2b2859Clo>/Pigv<b2b2859Clo>
- Ptk7: Ptk7<chz>/Ptk7<chz> PMID:20704721; Ptk7<b2b2445Clo>/Ptk7<b2b2445Clo>
- b2b1801Clo: b2b1801Clo/b2b1801Clo
- b2b1298Clo: b2b1298Clo/b2b1298Clo
- b2b2025Clo: b2b2025Clo/b2b2025Clo
- b2b2187Clo: b2b2187Clo/b2b2187Clo
- Tbc1d32 (TBC1 domain family, member 32): Tbc1d32<b2b2284Clo>/Tbc1d32<b2b2284Clo>
- Lefty1: Lefty1<tm1Hmd>/Lefty1<tm1Hmd> PMID:9708731
- Dvl2: Dvl2<tm1Awb>/Dvl2<tm1Awb> PMID:12421720
- Robo1: Robo1<b2b872Clo>/Robo1<b2b872Clo> PMID:28592524
- Nat8f5: Nat8f5<b2b1702.1Clo>/Nat8f5<b2b1702.1Clo>
- Pnn: Pnn<tm1Sps>/Pnn<tm1Sps> PMID:17654715
- b2b1876Clo: b2b1876Clo/b2b1876Clo
- b2b997Clo: b2b997Clo/b2b997Clo
- Brd2 (bromodomain containing 2): Brd2<em1(IMPC)Wtsi>/Brd2<em1(IMPC)Wtsi>
- Ciroz: Ciroz<b2b1167Clo>/Ciroz<b2b1167Clo>
- Lama5: Lama5<b2b2966.1Clo>/Lama5<b2b2966.1Clo>
- Ets1: Ets1<tm2Jml>/Ets1<tm2Jml> PMID:35899771
- b2b386.1Clo: b2b386.1Clo/b2b386.1Clo
- Prdm1: Prdm1<b2b1765Clo>/Prdm1<b2b1765Clo>
- Tcf7l2: Tcf7l2<tm1a(EUCOMM)Wtsi>/Tcf7l2<tm1a(EUCOMM)Wtsi>
- b2b1625Clo: b2b1625Clo/b2b1625Clo
- Gja5: Gja5<tm1Paul>/Gja5<tm1Paul> PMID:12842919
- b2b1432Clo: b2b1432Clo/b2b1432Clo
- Carm1: Carm1<tm1Mtb>/Carm1<tm1Mtb> PMID:35736367; Carm1<m9Bei>/Carm1<m9Bei> PMID:35736367
- Tulp4: Tulp4<tm1a(KOMP)Wtsi>/Tulp4<tm1a(KOMP)Wtsi> PMID:38115643
- Gldc: Gldc<b2b2679Clo>/Gldc<b2b2679Clo>
- Dnah5: Dnah5<hlb612>/Dnah5<hlb612> PMID:18037990; Dnah5<b2b016Clo>/Dnah5<b2b016Clo>; Dnah5<b2b002Clo>/Dnah5<b2b002Clo>; 2 more
- b2b2140Clo: b2b2140Clo/b2b2140Clo
- b2b1511Clo: b2b1511Clo/b2b1511Clo
- Dnm2: Dnm2<b2b2159Clo>/Dnm2<b2b2159Clo>
- Baz1b: Baz1b<tm1Ska>/Baz1b<tm1Ska> PMID:19470456
- b2b464Clo: b2b464Clo/b2b464Clo PMID:28530678
- Psen1: Psen1<tm1Shs>/Psen1<tm1Shs> PMID:15254914
- Sinhcaf: Sinhcaf<tm1.2Hmd>/Sinhcaf<tm1.2Hmd> PMID:30070635
- Dhrs3: Dhrs3<tm1Lex>/Dhrs3<tm1Lex> PMID:24005908
- Dock1: Dock1<b2b3190Clo>/Dock1<b2b3190Clo>
- Pitx2: Pitx2<tm1Kki>/Pitx2<tm1Kki> PMID:10572050; Pitx2<tm1Jfm>/Pitx2<tm1Jfm> PMID:11493526; Pitx2<tm3.1Jfm>/Pitx2<tm3.1Jfm> PMID:12397115; 2 more
- Daam1: Daam1<Gt(RRT390)Byg>/Daam1<Gt(RRT390)Byg> PMID:21177343
- Ltbp1: Ltbp1<b2b1000Clo>/Ltbp1<b2b1000Clo>
- Setd5: Setd5<tm1a(EUCOMM)Wtsi>/Setd5<+>
- Bmp10: Bmp10<b2b2711Clo>/Bmp10<b2b2711Clo>
- Ptpn11: Ptpn11<tm1Bgn>/Ptpn11<tm1Bgn> PMID:15273746; Ptpn11<tm1Bgn>/Ptpn11<+> PMID:15273746; Ptpn11<tm7Bgn>/Ptpn11<tm7Bgn> PMID:19251646
- Cyp2c23: b2b386Clo/b2b386Clo
- Dhx35 (DEAH-box helicase 35): Dhx35<tm1b(EUCOMM)Wtsi>/Dhx35<tm1b(EUCOMM)Wtsi>
- b2b2459Clo: b2b2459Clo/b2b2459Clo
- b2b972Clo: b2b972Clo/b2b972Clo
- Nxn: Nxn<tm1b(EUCOMM)Wtsi>/Nxn<tm1b(EUCOMM)Wtsi>
- Luzp1: Luzp1<tm1Acch>/Luzp1<tm1Acch> PMID:18801334
- Fgfr2: Fgfr2<tm3Dsn>/Fgfr2<tm3Dsn> PMID:16687131
- Ift25: Ift25<tm1a(EUCOMM)Wtsi>/Ift25<tm1a(EUCOMM)Wtsi> PMID:22595669; Ift25<tm1b(EUCOMM)Wtsi>/Ift25<tm1b(EUCOMM)Wtsi> PMID:22595669
- Cited2 (Cbp/p300-interacting transactivator, with Glu/Asp-rich carboxy-terminal domain, 2): Cited2<tm1Bha>/Cited2<tm1Bha> PMID:11694877; Cited2<tm1Ycy>/Cited2<tm1Ycy> PMID:12149478; Cited2<tm1Bha>/Cited2<tm1Bha> PMID:15475956; 2 more
- Rere: Rere<eyes3>/Rere<om> PMID:23451234
- b2b2966Clo: b2b2966Clo/b2b2966Clo
- Snx17: Snx17<b2b1625.1Clo>/Snx17<b2b1625.1Clo>
- Gata3: Gata3<tm1Gsv>/Gata3<tm1Gsv> PMID:18955134
- Bicra: Bicra<em1Hzhg>/Bicra<em1Hzhg> PMID:36745292; Bicra<em2Hzhg>/Bicra<em2Hzhg> PMID:36745292
- Ccdc39: Ccdc39<b2b1735Clo>/Ccdc39<b2b1735Clo>; Ccdc39<b2b2025.1Clo>/Ccdc39<b2b2025.1Clo>
- Sema3c: Sema3c<tm1.1Jra>/Sema3c<tm1.1Jra> PMID:11688556; Sema3c<L605P>/Sema3c<L605P> PMID:15548583; Sema3c<L605P>/Sema3c<+> PMID:15548583
- Tfap2a: Tfap2a<tm1Will>/Tfap2a<tm1Will> PMID:11744375; Tfap2a<tm1Hsv>/Tfap2a<tm1Hsv> PMID:11744375; Tfap2a<tm1.1Hsv>/Tfap2a<tm1.1Hsv> PMID:11744375
- Ift74: Ift74<b2b796Clo>/Ift74<b2b796Clo>
- Nf1: Nf1<tm1Tyj>/Nf1<tm1Tyj> PMID:7920653
- Pds5a: Pds5a<Gt(RRM243)Byg>/Pds5a<Gt(RRM243)Byg> PMID:19412548
- Cntrl: Cntrl<b2b1468.1Clo>/Cntrl<b2b1468.1Clo>; b2b1468Clo/b2b1468Clo
- b2b2025.2Clo: b2b2025.2Clo/b2b2025.2Clo
- Tab1: Tab1<b2b449Clo>/Tab1<b2b449Clo>
- Mosmo: Mosmo<em1Rroh>/Mosmo<em1Rroh> PMID:34486668
- b2b2012.1Clo: b2b2012.1Clo/b2b2012.1Clo
- b2b191Clo: b2b191Clo/b2b191Clo
- Mrtfb: Mrtfb<tm1Eno>/Mrtfb<tm1Eno> PMID:16204380; Mrtfb<Gt(RRJ478)Byg>/Mrtfb<Gt(RRJ478)Byg> PMID:15951419
- Pcsk6 (proprotein convertase subtilisin/kexin type 6): Pcsk6<tm1Rob>/Pcsk6<tm1Rob> PMID:10809672
- B9d2 (B9 protein domain 2): B9d2<tm1a(EUCOMM)Wtsi>/B9d2<tm1a(EUCOMM)Wtsi>
- Fbln1: Fbln1<tm1Tmpl>/Fbln1<tm1Tmpl> PMID:18538758; Fbln1<Gt(XST011)Byg>/Fbln1<Gt(XST011)Byg> PMID:18538758; Fbln1<Gt(XST011)Byg>/Fbln1<tm1Tmpl> PMID:18538758
- Ssr2: Ssr2<tm1b(EUCOMM)Wtsi>/Ssr2<tm1b(EUCOMM)Wtsi>
- Lefty2: Lefty2<tm2Hmd>/Lefty2<tm2Hmd> PMID:11703930
- Kif7: Kif7<b2b2254Clo>/Kif7<b2b2254Clo>
- Zic3: Zic3<tm1Bca>/Y PMID:23184148
- b2b1700Clo: b2b1700Clo/b2b1700Clo
- Cert1: Cert1<tm1a(KOMP)Wtsi>/Cert1<tm1a(KOMP)Wtsi>
- Pdgfrb: Pdgfrb<b2b2903Clo>/Pdgfrb<b2b2903Clo>
- l11Jus16: l11Jus16/l11Jus16 PMID:20511334
- b2b1249Clo: b2b1249Clo/b2b1249Clo
- Chtop: Chtop<tm1a(EUCOMM)Wtsi>/Chtop<tm1a(EUCOMM)Wtsi> PMID:29539633
- Zic2: Zic2<iso>/Zic2<iso> PMID:29992973
- Odad2: Odad2<b2b227.1Clo>/Odad2<b2b227.1Clo>
- b2b1200Clo: b2b1200Clo/b2b1200Clo
- Mgrn1 (mahogunin, ring finger 1): Mgrn1<md-nc>/Mgrn1<md-nc> PMID:17075880; Mgrn1<md-2J>/Mgrn1<md-2J> PMID:17075880
- b2b2110Clo: b2b2110Clo/b2b2110Clo
- b2b942Clo: b2b942Clo/b2b942Clo
- Pax3: Pax3<Sp-1H>/Pax3<Sp-1H> PMID:2619088
- Dnai1: Dnai1<b2b284Clo>/Dnai1<b2b284Clo> PMID:24306492
- Pkd1: Pkd1<tm1Rsa>/Pkd1<tm1Rsa> PMID:11593033; Pkd1<tm1Shh>/Pkd1<tm1Shh> PMID:12095915
- Col4a2: Col4a2<em1(IMPC)Wtsi>/Col4a2<em1(IMPC)Wtsi>

Further genes annotated to more specific terms (17):
Psme4, b2b1146Clo, b2b2153.1Clo, Slit3, b2b2362Clo, b2b246Clo, Ermp1, b2b134Clo, Ap2b1, Foxh1, Dnaaf4, Matr3, Prickle1, Amn, Ift27, b2b2153Clo, Dctn5
